TG(20:4(8Z,11Z,14Z,17Z)/20:4(5Z,8Z,11Z,14Z)/20:4(8Z,11Z,14Z,17Z))
Homo sapiens, Harmonizome dataset HMDB Metabolites of Enzymes

Link: http://www.hmdb.ca/metabolites/HMDB55631
Set type: metabolite
Association: protein-metabolite associations by manual literature curation
Measurement: association by literature curation

Genes (34):
APOA1, APOA4, APOA5, APOB, APOC3, APOE, CD36, CEL, CES1, CETP, CPT1A, CPT1B, CPT2, DGAT1, DGAT2, LIPA, LIPC, LIPE, LIPF, LIPG, LPL, MGLL, MOGAT1, MOGAT2, MOGAT3,
MTTP, P4HB, PLB1, PNLIP, PNLIPRP1, PNLIPRP2, PNPLA3, PNPLA4, SLC27A1
